Organism: Homo sapiens
Source: miEAA, miRPathDB GO Biological process mature

microRNAs (2):
hsa-miR-26a-5p, hsa-miR-132-3p

microRNA set: glycoprotein biosynthetic process
